Organism: Arabidopsis thaliana
Source: Gene Ontology annotations
Aspect: biological process
Evidence codes: IBA biological aspect of ancestor; IMP mutant phenotype

Genes annotated directly (5):
- AGP4 (arabinogalactan protein 4): acts upstream of or within, IMP PMID:26774620
- AT5G60140 (AP2/B3-like transcriptional factor family protein): acts upstream of or within, IMP PMID:27338615
- GFA2 (gametophytic factor 2): acts upstream of or within, IMP PMID:12215516
- LRE (lorelei): acts upstream of or within, IMP PMID:20163554 | involved in, IBA
- VDD (VERDANDI): acts upstream of or within, IMP PMID:27338615

GO term: synergid death
Synergid cells undergo degeneration and death in response to penetration by the pollen tube. It is an active process that involves a dramatic decrease in cell volume, collapse of the vacuoles, and complete disintegration of the plasma membrane and most organelles.
Identifier: GO:0010198
Synonyms: synergid cell death; synergid degeneration
Parent terms: is a developmental process involved in reproduction; is a programmed cell death involved in cell development; part of pollination
